ZEB1 (zinc finger E-box binding homeobox 1)
Homo sapiens, ChEA3 tissue library, hematopoietic

Content: genes co-expressed with the factor in samples of this tissue

Co-expressed genes (300):
THBS4, P2RY2, TBCK, OR51B2, EEFSEC, AC006326.3, ANXA2P3, RP11-278L15.7, MED26, RANP5, POPDC2, RP11-395M19.1, MCM5, AC007560.1, MTG2, EIF4E2P2, SLC1A4, CTD-2410N18.1, CCM2, IL17A, MGMT, RP11-885L14.1, CCNB1IP1P2, RPL6P7, FAM231D,
PRIM1, CMTM4, POLD2P1, PRDX2P2, ANXA2P1, NECAB3, PLGRKT, CCDC71, LY96, MARCHF7, RPL35P4, VDAC1P11, TIMMDC1, GSTP1P1, FIBP, YBX1P7, RP11-762N20.1, GNAI2P2, C1QTNF1, RP11-25H11.1, RP11-576N17.4, CTD-2583A14.1, NSD3, VDAC1P6, BBX,
AC012362.3, IFI35, PTPRA, BEST2, RP11-232L2.1, CBL, RANP1, RP11-831F12.3, VDAC1P2, RP11-197P3.1, MORF4L2P1, AC013262.1, RP11-1006G14.3, A1CF, EZHIP, PDSS1, DHPS, ANXA2P2, CCT5P2, ACTBP12, SEMG1, RP11-807C20.2, MTCO2P21, RP11-618K16.4, RP11-736I10.2,
IDO2, RP11-791G16.4, ACTP1, ALLC, LHFPL3, DNAJA1P3, MRPL42P4, RP11-364B14.3, TPM3P2, BBS7, RP13-235E23.1, LRFN1, FGFR3P5, SUV39H2, AC013410.1, RPS7P14, YBX1P2, LRFN4, RPS27P20, VDAC1P5, RP11-144C9.1, GTF2B, PLA2G4E, RP11-632K20.8, MTCO2P17,
RP11-365D9.1, RP11-244F12.1, THRSP, OR13C8, OR1R1, RP11-706O15.8, HSPE1P7, EEF1A1P26, THRAP3P1, ACTG1P11, ACTG1P2, DEFA9P, TTC32, MYO1E, NUGGC, FLT1, DEFB109A, MTCO1P18, DRD5, MED6, GS1-531I17.3, KLHDC7A, EEF1A1P16, CLBA1, ZNF579,
RP11-270L13.1, AC008268.2, ELAC2, SLC25A6P1, TCEAL8, GAPDHP71, RP11-193H5.2, RP11-644F5.17, PEBP1P2, SEPHS1P6, CYRIA, BTF3P13, SCAMP2, RP1-91J24.1, HSPD1P1, CAPZA3, PRELP, KRT18P40, BCLAF1P2, IL18R1, TLR5, RPS4XP15, RPL17P2, RPS7P4, YWHAZP3,
GAPDHP23, OCIAD2, CFHR5, TMEM229A, RP11-369G6.2, SCN11A, RP11-104D3.2, ERI3, KPTN, ZNF679, RPL21P54, AFAP1, AURKA, UBBP3, NDST4, RPL26P9, FILIP1L, RPL3P5, ACTG1P4, SUCLG1, AC004938.5, BEST4, COX17, TUBB3P1, ACTG1P3,
DNAJC19P4, RP11-40G16.1, SAP18P2, RP11-57C19.2, RPS7P11, PLEKHA1, ADAMTS4, RPL12P10, SLC22A14, RP11-77P16.1, GAPDHP40, RANP6, FTLP15, RP11-305B6.1, ACOT8, CTD-2046J7.1, TUBBP1, CD2AP, ITPR3, VDAC1P7, TUBBP9, FTLP8, MRPL46, RP11-297K7.1, ZC3H4,
ARHGAP31, PUSL1, POLR2I, RP11-312A15.3, EIF4BP2, MED20, GAPDHP1, RP11-345J13.1, RP11-366M4.1, TIMM10, CTB-1048E9.7, LSM3, C6orf132, RPL23AP93, SUMO2P3, IFT22, AC007969.5, USP24, CTD-2651B20.2, AC083862.6, C11orf40, REPS2, RP11-1042B17.1, LINC02210, RP1-273G13.1,
RP11-382N13.1, RAB27A, RPL17P26, CST4, RP11-389O22.5, NDUFV2P1, KCTD19, DBP, WBP1LP1, RP11-165H4.2, LAMTOR4, DNAJC12, PCMT1, RP3-477M7.6, PPFIA4, KCNK9, AC010091.1, RPS4XP7, BSNDP4, TRAV13-1, ACTG1P13, CEP135, UGDH, RP11-210K20.6, VSTM4,
HMGN2P17, EEF1A1P8, VDAC1P3, SLC35D4, RP13-122B23.9, BCL2L15, RP11-384C12.1, RPL32P33, AC111155.1, RPS15P9, HPRT1P3, RP11-188I24.1, HMGB1P39, RP11-645C24.4, HSPE1P4, IMMP1L, ALDH6A1, AFM, CTD-2184D3.1, RPS3AP14, RP3-455J7.3, COX6A1P2, TMPRSS3, GAPDHP2, EEF1GP2,
EIF4E2, RNF14, FBXL18, N4BP2L1, RP11-288E14.2, GPATCH11, RP11-345J4.6, RP11-477G18.1, BCLAF1P1, RP3-452M16.1, AC245100.1, RP11-621K7.1, ATP5MGL, RP11-790J24.2, BCAS4, ENPP7P10, RP1-200G19.1, NDUFB4P12, AC091633.2, RSPH3, RP11-573G6.2, RP11-439L8.2, RPL30P7, EEF1A1P29, OR6K5P
